AT4G31060 binding targets
Arabidopsis thaliana, Plant Cistrome DAP-seq (O'Malley et al. 2016)

Family: AP2EREBP
Product: Integrase-type DNA-binding superfamily protein
GEO sample: GSM1925048
Assay: DAP-seq on native, methylated leaf genomic DNA
Peaks: 3247
Target rule: peak summit from 1,000 bp upstream to 200 bp downstream of the gene start

Genes with a peak near their start (1164):
2-Cys Prx B, ABA2, ABCB1, ABCB9, ABCG12, ABCG5, ABCI21, ABO5, ABR1, ACD1-LIKE, ACO1, ACR7, ADK1, ADS2, ADT1, AGD6, AGF1, AGL14, AGL58, AGL93, AGP17, AGP18, AGP6, AHG1, AHP5,
AKINBETA1, AKRP, ALC, ALKBH2, ALMT9, AMK2, AMR1, AP4.3A, APG8A, ARF17, ARF18, ARF6, ARIA, ARLA1C, ASA2, ASG3, ASHR2, ASN1, AT1G01230, AT1G01350, AT1G01810, AT1G01930, AT1G01940, AT1G02070, AT1G02330,
AT1G02540, AT1G02550, AT1G02960, AT1G03350, AT1G04200, AT1G04430, AT1G04670, AT1G04930, AT1G04945, AT1G05136, AT1G05860, AT1G06148, AT1G06330, AT1G06640, AT1G06880, AT1G07500, AT1G08210, AT1G08710, AT1G08870, AT1G08890, AT1G09575, AT1G10690, AT1G10747, AT1G10865, AT1G11125,
AT1G11550, AT1G11560, AT1G11640, AT1G11785, AT1G11850, AT1G11930, AT1G13350, AT1G13370, AT1G13390, AT1G13820, AT1G13930, AT1G14590, AT1G14670, AT1G14680, AT1G14780, AT1G15825, AT1G15830, AT1G16445, AT1G16520, AT1G16650, AT1G16680, AT1G16840, AT1G17620, AT1G18415, AT1G18430,
AT1G18440, AT1G18680, AT1G19110, AT1G19190, AT1G19230, AT1G19500, AT1G19680, AT1G19960, AT1G20270, AT1G20280, AT1G21010, AT1G21670, AT1G21770, AT1G22270, AT1G22410, AT1G23074, AT1G23201, AT1G23220, AT1G23300, AT1G23410, AT1G23560, AT1G24290, AT1G25320, AT1G25400, AT1G26640,
AT1G26650, AT1G26660, AT1G27000, AT1G27135, AT1G27210, AT1G28685, AT1G29290, AT1G29470, AT1G29530, AT1G29540, AT1G29790, AT1G30730, AT1G30800, AT1G31150, AT1G31240, AT1G31760, AT1G32290, AT1G32928, AT1G33250, AT1G33265, AT1G33330, AT1G36150, AT1G44414, AT1G47271, AT1G47497,
AT1G48750, AT1G49140, AT1G49390, AT1G49475, AT1G50980, AT1G52342, AT1G52510, AT1G54520, AT1G54700, AT1G55040, AT1G55365, AT1G55625, AT1G55630, AT1G56540, AT1G60380, AT1G60505, AT1G60750, AT1G61920, AT1G62330, AT1G62490, AT1G63980, AT1G64450, AT1G64500, AT1G65070, AT1G65080,
AT1G65950, AT1G66540, AT1G67920, AT1G68340, AT1G68568, AT1G69080, AT1G70150, AT1G70650, AT1G71180, AT1G71420, AT1G71430, AT1G71850, AT1G71940, AT1G72110, AT1G72120, AT1G72170, AT1G72175, AT1G72620, AT1G73320, AT1G73430, AT1G73750, AT1G74370, AT1G74929, AT1G75000, AT1G75460,
AT1G75670, AT1G75860, AT1G75870, AT1G76020, AT1G76185, AT1G76380, AT1G76728, AT1G76880, AT1G76970, AT1G77405, AT1G77780, AT1G77880, AT1G78040, AT1G78070, AT1G78560, AT1G78780, AT1G78910, AT1G79030, AT1G79660, AT1G80060, AT1G80130, AT2G01010, AT2G01023, AT2G01480, AT2G01680,
AT2G01720, AT2G02061, AT2G02780, AT2G04090, AT2G04190, AT2G04280, AT2G04790, AT2G05590, AT2G05812, AT2G13440, AT2G13660, AT2G13960, AT2G15695, AT2G16750, AT2G17442, AT2G19410, AT2G19630, AT2G20635, AT2G20780, AT2G20784, AT2G20920, AT2G21130, AT2G21520, AT2G21690, AT2G21700,
AT2G22270, AT2G22280, AT2G22420, AT2G22900, AT2G23118, AT2G23120, AT2G23348, AT2G23390, AT2G23672, AT2G24410, AT2G24945, AT2G25130, AT2G25697, AT2G25760, AT2G26692, AT2G27310, AT2G27750, AT2G30320, AT2G30560, AT2G31005, AT2G31218, AT2G31220, AT2G31560, AT2G31940, AT2G32070,
AT2G32170, AT2G32350, AT2G32415, AT2G33410, AT2G33550, AT2G33690, AT2G34100, AT2G34300, AT2G34970, AT2G35920, AT2G36130, AT2G37020, AT2G37310, AT2G37320, AT2G37585, AT2G38025, AT2G38030, AT2G38365, AT2G38870, AT2G39020, AT2G39240, AT2G40116, AT2G40200, AT2G40233, AT2G40400,
AT2G40600, AT2G40760, AT2G41178, AT2G41231, AT2G41600, AT2G41610, AT2G41760, AT2G42170, AT2G42270, AT2G42320, AT2G42520, AT2G42920, AT2G43140, AT2G43580, AT2G44040, AT2G44630, AT2G44640, AT2G44660, AT2G45161, AT2G45460, AT2G45590, AT2G45620, AT2G45780, AT2G46120, AT2G46200,
AT2G46520, AT2G46535, AT2G47610, AT2G47844, AT2G47850, AT3G01060, AT3G01210, AT3G01325, AT3G01430, AT3G01720, AT3G01810, AT3G01930, AT3G02250, AT3G02640, AT3G02645, AT3G02740, AT3G03280, AT3G03847, AT3G03852, AT3G03890, AT3G04040, AT3G04140, AT3G04270, AT3G04650, AT3G04890,
AT3G05130, AT3G05300, AT3G07025, AT3G07340, AT3G07910, AT3G08810, AT3G09310, AT3G09440, AT3G09630, AT3G09860, AT3G09980, AT3G10439, AT3G10440, AT3G10526, AT3G10810, AT3G11591, AT3G12470, AT3G13175, AT3G13310, AT3G13500, AT3G13740, AT3G13840, AT3G13910, AT3G14430, AT3G14431,
AT3G14480, AT3G14890, AT3G15055, AT3G15180, AT3G15200, AT3G15240, AT3G15251, AT3G15480, AT3G15520, AT3G15780, AT3G17130, AT3G17400, AT3G17640, AT3G17720, AT3G17920, AT3G18250, AT3G18310, AT3G18360, AT3G18362, AT3G18535, AT3G18870, AT3G18880, AT3G19274, AT3G19370, AT3G19630,
AT3G19910, AT3G19920, AT3G19990, AT3G20390, AT3G22070, AT3G22180, AT3G22421, AT3G22980, AT3G23090, AT3G23450, AT3G23750, AT3G23760, AT3G23770, AT3G24530, AT3G24600, AT3G24840, AT3G25060, AT3G25210, AT3G25805, AT3G25880, AT3G26110, AT3G26115, AT3G26130, AT3G26470, AT3G26580,
AT3G26590, AT3G26700, AT3G26930, AT3G26950, AT3G27025, AT3G27120, AT3G27330, AT3G27340, AT3G27416, AT3G27420, AT3G28140, AT3G28330, AT3G28430, AT3G29240, AT3G29300, AT3G29330, AT3G30460, AT3G30841, AT3G41761, AT3G41979, AT3G42148, AT3G42150, AT3G43220, AT3G43583, AT3G44140,
AT3G44428, AT3G44798, AT3G44950, AT3G45420, AT3G45770, AT3G45880, AT3G45965, AT3G46570, AT3G47341, AT3G48120, AT3G48460, AT3G48550, AT3G48600, AT3G48800, AT3G48810, AT3G49230, AT3G50140, AT3G50650, AT3G50651, AT3G50682, AT3G50790, AT3G50925, AT3G51220, AT3G51750, AT3G52105,
AT3G52285, AT3G52470, AT3G52480, AT3G54625, AT3G54630, AT3G55290, AT3G55680, AT3G55840, AT3G55930, AT3G55940, AT3G56120, AT3G56260, AT3G56270, AT3G57470, AT3G57570, AT3G57780, AT3G58140, AT3G58180, AT3G59052, AT3G59068, AT3G60270, AT3G60410, AT3G60730, AT3G60750, AT3G60897,
AT3G61010, AT3G61200, AT3G61770, AT3G61826, AT3G61827, AT3G61829, AT3G62620, AT4G01270, AT4G01400, AT4G01410, AT4G02370, AT4G02420, AT4G02820, AT4G03460, AT4G03610, AT4G05270, AT4G07965, AT4G08170, AT4G08330, AT4G08555, AT4G09340, AT4G09560, AT4G09580, AT4G10130, AT4G10140,
AT4G10270, AT4G11270, AT4G11870, AT4G11876, AT4G12290, AT4G12650, AT4G12890, AT4G13110, AT4G13720, AT4G14090, AT4G14096, AT4G14290, AT4G14300, AT4G14530, AT4G15120, AT4G15830, AT4G15840, AT4G16240, AT4G16490, AT4G17100, AT4G17180, AT4G17260, AT4G17420, AT4G17540, AT4G17718,
AT4G17760, AT4G18030, AT4G18520, AT4G18530, AT4G19410, AT4G19610, AT4G20030, AT4G20210, AT4G20220, AT4G20840, AT4G21140, AT4G21740, AT4G22580, AT4G23030, AT4G23420, AT4G23500, AT4G23540, AT4G24170, AT4G24231, AT4G25660, AT4G26040, AT4G26480, AT4G27585, AT4G27720, AT4G28550,
AT4G29360, AT4G29390, AT4G29400, AT4G30040, AT4G30097, AT4G30100, AT4G30150, AT4G31830, AT4G33660, AT4G33945, AT4G34090, AT4G34272, AT4G34480, AT4G34960, AT4G35025, AT4G35030, AT4G36580, AT4G37660, AT4G37895, AT4G38090, AT4G38092, AT4G38260, AT4G38401, AT4G38405, AT4G38410,
AT4G38560, AT4G38670, AT4G39170, AT4G39570, AT4G39795, AT4G39838, AT4G39952, AT5G01670, AT5G01740, AT5G01790, AT5G01881, AT5G01910, AT5G01970, AT5G01980, AT5G02090, AT5G02450, AT5G02615, AT5G02870, AT5G02960, AT5G03030, AT5G03660, AT5G04160, AT5G04170, AT5G05180, AT5G05240,
AT5G05300, AT5G05310, AT5G05330, AT5G05550, AT5G05570, AT5G06280, AT5G06865, AT5G08315, AT5G08320, AT5G08390, AT5G10340, AT5G11090, AT5G11230, AT5G11770, AT5G11780, AT5G11850, AT5G11900, AT5G11980, AT5G12100, AT5G13830, AT5G14011, AT5G14370, AT5G15581, AT5G15740, AT5G15750,
AT5G15820, AT5G16210, AT5G18525, AT5G18540, AT5G18850, AT5G19025, AT5G20160, AT5G20225, AT5G20580, AT5G21080, AT5G21090, AT5G22090, AT5G22100, AT5G22820, AT5G23430, AT5G23520, AT5G23920, AT5G24570, AT5G27980, AT5G28442, AT5G33280, AT5G35160, AT5G35180, AT5G35698, AT5G35870,
AT5G35960, AT5G37550, AT5G38720, AT5G38730, AT5G39410, AT5G40310, AT5G40540, AT5G40620, AT5G40860, AT5G41450, AT5G41580, AT5G41850, AT5G41860, AT5G42120, AT5G43245, AT5G43410, AT5G43680, AT5G44230, AT5G46730, AT5G46874, AT5G47290, AT5G47300, AT5G47380, AT5G47550, AT5G47830,
AT5G49110, AT5G49138, AT5G49280, AT5G49370, AT5G49555, AT5G50020, AT5G51440, AT5G51770, AT5G51900, AT5G53260, AT5G53270, AT5G54210, AT5G54720, AT5G54970, AT5G55350, AT5G55400, AT5G55410, AT5G55855, AT5G56140, AT5G56940, AT5G57035, AT5G57300, AT5G57310, AT5G57460, AT5G58020,
AT5G58100, AT5G58530, AT5G60460, AT5G60990, AT5G61412, AT5G62060, AT5G62580, AT5G63130, AT5G63410, AT5G64230, AT5G64320, AT5G65650, AT5G65860, AT5G65880, AT5G66060, AT5G66810, AT5G67455, AT5G67630, ATCHR12, ATG18C, ATG8E, ATGRIP, ATHXK4, ATK2, ATMAP4K ALPHA1,
ATRER1C1, ATX1, ATZW10, AXS2, B73, BAM6, BARD1, BBX30, BETA-OHASE 1, BGAL3, bHLH093, BPM1, BPM4, BS14A, BSK10, BSK11, BSK7, BSK9, BT3, BUBR1, BZIP25, BZO1, C4H, CAC3, CAK4,
CAT5, CBL3, CCD7, CcdA, CCP2, CCR1, CDC48C, CDI, CDPK1, CEL5, CER9, CESA1, CESA2, CESA5, CEV1, CHR1, CINV1, CK1, CLC-D, CLE14, CLE16, CLE43, CLPP6, CNGC10, CNGC15,
CNGC18, COB, COS1, COX17, CPK4, Cpn60alpha2, cPT4, CRF8, CRK32, CSI1, cycp3;1, CYP71, CYP714A2, CYP718, CYP71B10, CYP77B1, DDB2, DEAR2, DEAR3, DGR2, DHS1, DIC3, DL1B, DPA4, DRT102,
DRT112, EMB1789, EMB2219, emb2444, EMB2730, emb2737, emb2742, EMB2771, EMB2795, EMB3135, EMB3143, ENODL14, ENODL16, ENODL17, ENODL19, ERD1, ERD3, ERF11, ERL1, EULS3, EXLA2, EXPA12, EXPB3, EYE, FBA4,
FBH1, FBH2, FBW2, Fes1C, FHIT, FIO1, FLA15, FLA16, FRI, FRS6, FU, FUT8, FZL, GAD2, GalAK, GALS1, GAMMA-H2AX, GAUT1, GAUT9, GCL1, GDU6, GH3.1, GH9A1, GH9B18, GH9B7,
GH9B8, GIK, GLDH, GLIP6, GolS3, GPP1, GSTU6, GT18, GTE8, GulLO1, GUS2, HAM2, HAP6, HB-7, HB16, HCF107, HDG11, HKL3, HL, HMGA, HMT-1, HPR3, HSF1, HSFA3, HTA12,
HTB2, HVA22D, HVA22E, ICK1, IGPD, ILP1, IMPA-2, IPT2, IQD16, IQD23, IQD3, ISPF, KDTA, KEA2, KEA4, KRP2, KT1, LBA1, LBD11, LBD9, LFR, LGT9, LHCB6, LOH1, LPP2,
LRL3, LRS1, LSH2, LST8-1, LSU2, LTI30, LTI78, MAN5, MAP70-2, MAPR2, MCT2, MED22B, MEI1, MES6, MGP4, MGT4, MGT7, MIR777, MORF1, MORF6, MPK19, MPK20, MS5, MSR1, MSR2,
MTHFR1, MTHFR2, MTO1, MTO3, MUR3, MYB12, MYB25, MYC2, NAC067, NAC2, NAGS1, NATA1, NCRK, NDF5, NDL1, NDL2, NDL3, NEK1, NEK3, NF-YB3, NF-YC7, NFU4, NFU5, NIA1, NIMIN-2,
NKS1, NP2, NP3, NRAMP2, NRPB7, NRS/ER, NTRA, NTRB, OEP16-1, OGG1, OPR1, OPT4, OPT8, ORP1C, OVA5, OXA1, P58IPK, PAB6, PAD2, PAO3, PAP25, PAP8, PDC2, PDC3, PDF1.5,
PDIL1-5, PDIL5-1, PDV1, PERK14, PERK15, PEX13, PEX6, PFK2, PGL34, PGPS2, PHB3, Phox1, PHR1, PHT1;7, PHT1;8, PI-4KBETA2, PI4K GAMMA 1, PIA1, PIP1;4, PIPK10, PLA-I{beta]2, PLP3a, PMM, POLA3, POM1,
PP2-B15, PP2C5, PP2CG1, PPa4, PRA1.B1, PRA1.B2, PRA1.B4, PRA1.G1, PREP2, PSAT1, PSBO1, PTAC3, PTP1, PTR1, PUB43, PUB45, PYD4, PYL13, PYL6, PYL7, QUA1, RAB1C, RABA1g, RABH1d, RAD23A,
RAD23B, RALFL24, RAP2.10, RAP2.6, RAP2.9, RAS1, RBL3, RCAR1, RECQ4A, RHA3A, RHL41, RHM1, RHS12, RIBA2, RKL1, RKP, RLK, RLK902, RMF, ROC3, ROF1, ROPGEF11, RPE, RRP4, RSW10,
RTNLB13, SARA1A, SAUR26, SCAMP2, SCL28, SCL8, SDG20, SDH4, SEN2, SERAT1;1, SFR2, SGT, SGT1B, SHN2, SHV2, SK13, sks15, sks5, SKS6, SKU5, SLK1, SLOMO, SOL1, SPA2, SPHK2,
SPL1, SPPL5, SRF8, SRPK4, STN8, STR16, STV1, SUN1, SUS2, SUT2, SUVR4, SVR1, SWI3C, TAF12, TAP38, TBL2, TBL23, TBL41, TCP11, TCP17, TEX1, TH9, Tic20-I, Tic20-II, TIFY7,
TIM17-1, TLP-3, TLP2, TOP3A, TOR, TPR3, TPS10, TRXF1, TRZ1, TT5, TTN1, U2.2, UBP2, UCC3, UDG4, UGT78D3, UGT85A5, UGT89B1, UMAMIT43-psi, UNE18, UNE2, UVI4, VAB1, VFB1, WIH1,
WPP1, WRKY58, WRKY8, XIB, XLG2, XRCC3, XRN3, XT2, XTH8, XXT4, XXT5, YUC7, ZWI, ZYP1a
